Relations of Homo sapiens RNA5S8 in curated interaction databases, through Pathway Commons

RNA5S8 interacts with TRIM25 (BioGRID) [PMID 29117863].